# LINC00052 (long independently transcribed non-coding RNA 52)

Organism: Homo sapiens
Source: LncTarD

Positively regulated targets (4):
- CALCOCO1 (calcium binding and coiled-coil domain 1): Colorectal cancer, ceRNA(miR-574-5p), cell migration(+);cell invasion(+);cell metastasis(+); PMID 31104316
- EGFR (epidermal growth factor receptor): Head and neck squamous cell carcinoma, ceRNA(miR-608), cell proliferation(+);cell invasion(+);cell migration(+); PMID 31639333
- ERBB3 (erb-b2 receptor tyrosine kinase 3): Breast cancer, cell growth(+); PMID 28036286
- KLF6 (KLF transcription factor 6): Malignant glioma, cell proliferation(+);cell migration(+);cell invasion(+); PMID 31210314

Negatively regulated targets (3):
- miR-330-3p: Pancreatic cancer, cell proliferation(+);apoptosis process(-);cell cycle(+);cell migration(+); Pancreatic cancer, sponge, apoptosis process(+); PMID 30712321, 32185664
- SOX9 (SRY-box transcription factor 9): Hepatocellular carcinoma, ceRNA(miR-101-3p), cell proliferation(-);cell metastasis(-); PMID 30098428
- STAT3 (signal transducer and activator of transcription 3): Cervical cancer, cell proliferation(+);cell migration(+);cell invasion(+);tumor growth(+);cell metastasis(+); PMID 31210293
